PDGFD (Homo sapiens): relations recorded in MSigDB transcription factor motif sets

PDGFD has its expression controlled by ETS2; ETV4; FOXO4.